Relations of Homo sapiens EYA1 in MSigDB transcription factor motif sets, through Pathway Commons

EYA1 has its expression controlled by ALX1; ATF2; ATF3; ATP12A; BPTF; CBFA2T2; CBFA2T3; CDC5L; CEBPA; CEBPG; CUX1; FOXA1; FOXC1; FOXD1; FOXF2; FOXO4; GABPA; GABPB2; GATA1; GATA6; GTF3A; HAND1; IL10; IRF7; JUN.
EYA1 has its expression controlled by LEF1; MAZ; MECOM; MEF2A; MEIS1; MSX1; MYB; MYOD1; MYOG; NFE2; NFIL3; NKX2-1; NR1H4; NR3C1; PAX4; PITX2; POU1F1; POU2F1; POU3F2; POU6F1; REPIN1; RFX1; RUNX1; RXRB; SMAD3.
EYA1 has its expression controlled by SREBF1; TCF3; TCF4; TEF; TFAP4; TGIF1; TRAF4; VSX1; ZBTB18; ZEB1.